Organism: Escherichia coli K-12
Source: Gene Ontology annotations
Aspect: molecular function
Evidence codes: IEA electronic annotation

Genes annotated directly (1):
- rbsD (D-ribose pyranase): enables, IEA

GO term: intramolecular lyase activity
The catalysis of certain rearrangements of a molecule to break or form a ring.
Identifier: GO:0016872
Parent terms: is a isomerase activity
